Organism: Canis lupus familiaris
Source: Gene Ontology annotations
Aspect: biological process
Evidence codes: IBA biological aspect of ancestor; IEA electronic annotation

Genes annotated directly (1):
- MMRN2 (multimerin 2): involved in, IBA; IEA

Genes annotated directly: involved in, IEA (4):
THBS1 NGFR DLL4 PDCD10

GO term: negative regulation of blood vessel endothelial cell proliferation involved in sprouting angiogenesis
Any process that stops, prevents or reduces the frequency, rate or extent of blood vessel endothelial cell proliferation involved in sprouting angiogenesis.
Identifier: GO:1903588
Synonyms: down regulation of blood vessel endothelial cell proliferation involved in sprouting angiogenesis; down-regulation of blood vessel endothelial cell proliferation involved in sprouting angiogenesis; downregulation of blood vessel endothelial cell proliferation involved in sprouting angiogenesis
Parent terms: is a negative regulation of endothelial cell proliferation; is a regulation of blood vessel endothelial cell proliferation involved in sprouting angiogenesis
Regulates: negatively regulates blood vessel endothelial cell proliferation involved in sprouting angiogenesis
